# Fbxl14

Organism: Mus musculus
Source: miEAA, miRTarBase mature

microRNAs (37):
- mmu-miR-1961
- mmu-let-7a-5p
- mmu-miR-5104
- mmu-miR-201-5p
- mmu-miR-669f-3p
- mmu-miR-466o-3p
- mmu-let-7b-5p
- mmu-miR-329-3p
- mmu-let-7e-5p
- mmu-miR-466f-3p
- mmu-miR-362-3p
- mmu-miR-466a-3p
- mmu-miR-466d-3p
- mmu-miR-335-3p
- mmu-miR-466p-3p
- mmu-let-7f-5p
- mmu-miR-669n
- mmu-miR-467g
- mmu-let-7g-5p
- mmu-miR-466b-3p
- mmu-miR-761
- mmu-miR-1b-5p
- mmu-miR-136-5p
- mmu-miR-98-5p
- mmu-miR-466i-3p
- mmu-miR-466n-3p
- mmu-miR-214-3p
- mmu-miR-466c-3p
- mmu-miR-297b-3p
- mmu-miR-218-5p
- mmu-miR-669m-3p
- mmu-miR-466e-3p
- mmu-let-7d-5p
- mmu-let-7i-5p
- mmu-miR-3062-5p
- mmu-miR-466m-3p
- mmu-let-7c-5p
